Organism: Homo sapiens
Source: Rat Genome Database disease ontology annotations
Evidence codes: IAGP association of genotype and phenotype

Genes annotated directly (1):
- ITGB3 (integrin subunit beta 3): IAGP from ClinVar; IAGP from OMIM; IAGP from ClinVar PMID:14629479; 8 more

Disease: platelet-type bleeding disorder 24
A blood platelet disease characterized by an autosomal dominant form of congenital macrothrombocytopenia associated with platelet anisocytosis and that has material basis in heterozygous mutation in the ITGB3 gene, which encodes platelet glycoprotein alpha-III, on chromosome 17q21.32.
Identifier: DOID:0061330
Synonyms: BDPLT24; Glanzmann thrombasthenia-like with macrothrombocytopenia 2
Parent terms: is a autosomal dominant disease; is a blood platelet disease
